Organism: Drosophila melanogaster
Source: Gene Ontology annotations
Aspect: molecular function
Evidence codes: IBA biological aspect of ancestor; IDA direct assay; IMP mutant phenotype

Genes annotated directly (1):
- lwr (lesswright): enables, IDA PMID:10660560; IDA (has input dl) PMID:10660560; IDA (has input dl) PMID:11756545; IDA (has input Scm; part of negative regulation of heterochromatin formation) PMID:21278366; 4 more

GO term: SUMO conjugating enzyme activity
Isoenergetic transfer of SUMO from one protein to another via the reaction X-SUMO + Y = Y-SUMO + X, where both the X-SUMO and Y-SUMO linkages are thioester bonds between the C-terminal amino acid of SUMO and a sulfhydryl side group of a cysteine residue.
Identifier: GO:0061656
Parent terms: is a SUMO transferase activity; is a ubiquitin-like protein conjugating enzyme activity
